cellular response to alcohol
Homo sapiens, Harmonizome dataset GO Biological Process Annotations 2025

Any process that results in a change in state or activity of a cell (in terms of movement, secretion, enzyme production, gene expression, etc.) as a result of an alcohol stimulus. (Gene Ontology, GO_0097306)

Link: http://amigo.geneontology.org/amigo/term/GO:0097306
Set type: biological process
Association: gene-biological process associations from curated gene annotations
Measurement: association by literature curation

Genes (57):
ADCY6, SFRP1, CES1, BRCA1, JUP, CFTR, FZR1, GLRA1, PTGER2, GPLD1, CTNNB1, SCNN1A, GPR155, PTCH1, SCNN1G, SCNN1D, LRP6, AHR, CTNNA1, TNFSF4, CREB1, CYP7A1, ADCY2, GNAI1, GRAMD1B,
KLF9, GLRA2, PTGER4, ADCY7, ADAM15, SPIDR, SCNN1B, GNB1, GOLPH3, GRAMD1A, DEFB104A, DYNAP, AKR1C2, AKR1C3, NFE2L1, ADCY1, GRAMD1C, SLC5A5, GNAS, BLM, GNG2, PTGFR, RAD51, SMOX, LARP1,
OSBPL7, MLC1, MAP4K1, SPHK2, ADCY8, ADCY5, AKT1
